negative regulation of calcium ion-dependent exocytosis (GO:0045955)
Homo sapiens, miEAA, GO Annotations indirect mature

microRNAs (145):
hsa-let-7b-3p, hsa-miR-1-3p, hsa-miR-105-5p, hsa-miR-106a-5p, hsa-miR-106b-5p, hsa-miR-1226-5p, hsa-miR-1237-5p, hsa-miR-124-3p, hsa-miR-1247-5p, hsa-miR-125a-5p, hsa-miR-125b-5p, hsa-miR-1270, hsa-miR-138-2-3p, hsa-miR-142-3p, hsa-miR-142-5p, hsa-miR-15a-5p, hsa-miR-15b-5p, hsa-miR-16-5p, hsa-miR-17-5p, hsa-miR-190a-3p, hsa-miR-195-5p, hsa-miR-20a-5p, hsa-miR-20b-5p, hsa-miR-21-5p, hsa-miR-26b-5p,
hsa-miR-29a-3p, hsa-miR-29b-3p, hsa-miR-29c-3p, hsa-miR-302a-3p, hsa-miR-302a-5p, hsa-miR-302b-3p, hsa-miR-302c-3p, hsa-miR-302d-3p, hsa-miR-302e, hsa-miR-3065-5p, hsa-miR-3129-3p, hsa-miR-3180, hsa-miR-3180-3p, hsa-miR-3196, hsa-miR-3199, hsa-miR-329-3p, hsa-miR-335-5p, hsa-miR-345-3p, hsa-miR-3609, hsa-miR-3616-3p, hsa-miR-3617-5p, hsa-miR-362-3p, hsa-miR-372-3p, hsa-miR-373-3p, hsa-miR-378a-3p,
hsa-miR-378b, hsa-miR-378c, hsa-miR-378d, hsa-miR-378e, hsa-miR-378f, hsa-miR-378h, hsa-miR-378i, hsa-miR-3943, hsa-miR-3960, hsa-miR-410-3p, hsa-miR-421, hsa-miR-422a, hsa-miR-4251, hsa-miR-4258, hsa-miR-4272, hsa-miR-4319, hsa-miR-4323, hsa-miR-4324, hsa-miR-4422, hsa-miR-4434, hsa-miR-4447, hsa-miR-4467, hsa-miR-4472, hsa-miR-4488, hsa-miR-4497,
hsa-miR-4516, hsa-miR-452-5p, hsa-miR-4531, hsa-miR-4638-3p, hsa-miR-4649-5p, hsa-miR-4660, hsa-miR-4668-5p, hsa-miR-4676-3p, hsa-miR-4683, hsa-miR-4690-5p, hsa-miR-4693-5p, hsa-miR-4697-5p, hsa-miR-4719, hsa-miR-4721, hsa-miR-4732-3p, hsa-miR-4740-5p, hsa-miR-4742-5p, hsa-miR-4752, hsa-miR-4760-3p, hsa-miR-4796-3p, hsa-miR-4802-3p, hsa-miR-493-5p, hsa-miR-494-3p, hsa-miR-5008-5p, hsa-miR-505-3p,
hsa-miR-513b-5p, hsa-miR-519d-3p, hsa-miR-520a-3p, hsa-miR-520b-3p, hsa-miR-520c-3p, hsa-miR-520d-3p, hsa-miR-520e-3p, hsa-miR-526b-3p, hsa-miR-539-5p, hsa-miR-548ah-5p, hsa-miR-548c-3p, hsa-miR-548l, hsa-miR-548m, hsa-miR-548n, hsa-miR-5583-5p, hsa-miR-5590-3p, hsa-miR-562, hsa-miR-5703, hsa-miR-6083, hsa-miR-620, hsa-miR-641, hsa-miR-646, hsa-miR-670-5p, hsa-miR-6729-5p, hsa-miR-676-5p,
hsa-miR-6769a-3p, hsa-miR-6816-5p, hsa-miR-6833-5p, hsa-miR-6835-3p, hsa-miR-6845-3p, hsa-miR-6846-5p, hsa-miR-6848-5p, hsa-miR-6857-3p, hsa-miR-6895-3p, hsa-miR-7108-3p, hsa-miR-7159-5p, hsa-miR-7844-5p, hsa-miR-7847-3p, hsa-miR-7853-5p, hsa-miR-8052, hsa-miR-8072, hsa-miR-892c-3p, hsa-miR-9-3p, hsa-miR-9-5p, hsa-miR-93-5p
